# autosomal recessive progressive external ophthalmoplegia with mitochondrial DNA deletions 3

Organism: Homo sapiens
Source: Rat Genome Database disease ontology annotations
Evidence codes: IAGP association of genotype and phenotype

A chronic progressive external ophthalmoplegia that has material basis in homozygous or compound heterozygous mutation in TK2 on chromosome 16q21.

Genes annotated directly (1):
- TK2 (thymidine kinase 2): IAGP from ClinVar; IAGP from OMIM; IAGP from ClinVar PMID:12391347; 6 more

Identifier: DOID:0111523
Synonyms: PEOB3; progressive external ophthalmoplegia, autosomal recessive 3
Parent terms: is a Progressive External Ophthalmoplegia with Mitochondrial DNA Deletions, Autosomal Recessive
